4-aminobenzoate biosynthetic process
Arabidopsis thaliana, Gene Ontology annotations

The chemical reactions and pathways resulting in the formation of 4-aminobenzoate, an intermediate in the synthesis of folic acid, a compound which some organisms, e.g. prokaryotes, eukaryotic microbes, and plants, can synthesize de novo. Others, notably mammals, cannot. In yeast, it is present as a factor in the B complex of vitamins.

Identifier: GO:0008153
Synonyms: 4-aminobenzoic acid biosynthesis; 4-aminobenzoic acid biosynthetic process; p-aminobenzoic acid biosynthesis; p-aminobenzoic acid biosynthetic process; PABA biosynthesis; PABA biosynthetic process
Parent terms: is a amino acid biosynthetic process; is a aromatic amino acid biosynthetic process; is a benzene-containing compound metabolic process; is a monocarboxylic acid biosynthetic process
Aspect: biological process
Evidence codes: IBA biological aspect of ancestor; IDA direct assay; NAS non-traceable author statement

Genes annotated directly (2):
- ADCL (D-aminoacid aminotransferase-like PLP-dependent enzymes superfamily protein): acts upstream of or within, IDA PMID:15500462
- emb1997 (para-aminobenzoate (PABA) synthase family protein): acts upstream of or within, NAS PMID:20851095 | involved in, IBA
